Organism: Homo sapiens
Source: Probes & Drugs

Targets (13):
- CSNK2B (casein kinase 2 beta): biochemical pActivity 4.54
- STK32B (serine/threonine kinase 32B): inhibitor
- DBF4 (DBF4-CDC7 kinase regulatory subunit): biochemical pActivity 7.64; cellular pActivity 6.3
- OXSR1 (oxidative stress responsive kinase 1): inhibitor
- CCNE1 (cyclin E1): biochemical pActivity 5.74
- CDK2 (cyclin dependent kinase 2): biochemical pActivity 5.74
- CSNK2A1 (casein kinase 2 alpha 1): biochemical pActivity 4.54
- CSNK2A2 (casein kinase 2 alpha 2): biochemical pActivity 4.54
- CDC7 (cell division cycle 7): biochemical pActivity 7.64; cellular pActivity 6.3
- CSNK1D (casein kinase 1 delta): biochemical pActivity 7.08
- CSNK1A1 (casein kinase 1 alpha 1): biochemical pActivity 6.16
- CCNT1 (cyclin T1): biochemical pActivity 6.13
- CDK9 (cyclin dependent kinase 9): biochemical pActivity 6.13

Compound: PMID24793884C74
